Organism: Homo sapiens
Source: Harmonizome dataset GO Cellular Component Annotations 2025
Set type: cellular component
Association: gene-cellular component associations from curated gene annotations
Measurement: association by literature curation

Genes (5):
ARMC8, MAEA, RMND5A, RMND5B, WDR26

Gene list: GID complex
A protein complex with ubiquitin ligase activity that is involved in proteasomal degradation of fructose-1,6-bisphosphatase (FBPase) and phosphoenolpyruvate carboxykinase during the transition from gluconeogenic to glycolytic growth conditions. In S. cerevisiae, the GID (Glucose Induced degradation Deficient) complex consists of Vid30p, Rmd5p, Vid24p, Vid28p, Gid7p, Gid8p, and Fyv10p. (Gene Ontology, GO_0034657)
Link: http://amigo.geneontology.org/amigo/term/GO:0034657
